# TFEB (transcription factor EB)

Organism: Homo sapiens
Source: ChEA3 tissue library, all tissues
Content: genes co-expressed with the factor in samples of this tissue

Co-expressed genes (300):
NCF1 NCF1C LAPTM5 MOB3A WAS PTPN6 NCF1B CSK GPSM3 SPI1 DOK3 TNFRSF14 HLA-B FMNL1 CORO1A CCDC88B SMAP2 GMIP ALOX5 TCIRG1 LSP1 ARHGAP45 CD37 ARAP1 CYTH1
VASP HCK ADAM8 HLA-A PTK2B ARHGAP30 NFAM1 THEMIS2 ABTB1 FGR PIK3CD EFHD2 LRRC25 PRKCD ZDHHC18 LYN ARRB2 MYO1F NADK SIPA1 VSIR LILRB3 HCLS1 TYK2 ITGAX
RIN3 MYO9B MYO1G IRF5 GRK2 STAT6 APOBR RHOG HVCN1 TLR9 FPR1 CD19 BLK SH3BP1 TNFRSF1B LGALS9 FCER2 NBEAL2 PPP1R18 RPS6KA1 ADGRE5 LCP1 NCF2 ICAM3 SHKBP1
HLA-E CYTH4 MKNK2 PLEKHO2 HLA-C ARHGAP27 OSCAR CSF2RB CXCR1 TGFB1 NCF4 IL4R EHBP1L1 RGS14 CFP CEACAM3 CD79A NOD2 STXBP2 TREML2 ARHGAP4 R3HDM4 AKNA STK40 CYBA
DPEP2 MMP25 PRMT2IP SECTM1 UBALD2 GNAI2 AP5B1 C5AR1 GLT1D1 PLCB2 PILRA UNC93B1 TNFRSF10C ATG16L2 CD53 PTAFR CCDC69 ARHGAP9 YPEL3 GRK6 ABCA7 LILRA6 SIGLEC9 LILRA2 PPM1M
SIGLEC5 PIK3R5 EVI2B CYBC1 RAPGEF1 SASH3 FGD3 ARHGEF1 SLC12A9 IL17RA SIRPB1 APBB1IP TAP1 RASGRP4 SLC15A3 TRAPPC14 SELPLG PSD4 TYMP NFKBIE LITAF CXCR2 FAM53B WIPF1 MAP4K1
CORO7 SLC11A1 HLA-DRB1 KLF13 CLEC17A CRTC2 COTL1 XPO6 CD300LB OGFR LRCH4 PIK3R6 DENND1C PLEKHO1 PAX5 P2RY13 ADGRG3 FKBP8 RAC2 FRAT1 ANXA11 TLR6 LILRA1 PSTPIP1 PARVG
TLR2 TMC6 CSF3R CD22 HRH2 CDC42SE1 CD48 NFKB2 RELT PARP10 RARA HLA-DMB NCKAP1L RASSF5 LILRB1 WDFY4 SYK SIGLEC14 MSRB1 RASAL3 ELF4 AC018755.18 FAM157A FFAR2 CTDSP1
SUN2 RASSF2 PREX1 ARHGAP25 PACS1 FNBP1 TNIP1 NLRC5 HK3 DOCK2 UNC13D FGD2 CARD11 S1PR4 RUNX3 LILRB2 FCGR2B SIRPB2 MAN2B1 RASGRP2 USF2 TNFRSF13B FPR2 RXRA FCMR
ELL SEMA4A LFNG CTSS XXBAC-BPG246D15.9 SH2B2 MX2 GRB2 DENND4B PPP1R9B TLR8 BCL6 IFITM2 WDTC1 RNF166 TYROBP DYSF LRP10 HLA-DQB1 NAGK RELB ATP2A3 MGAT1 FCRLA IRF9
VNN2 CHST15 HLA-DOA SLC43A2 SBNO2 FBRS PIK3AP1 CARMIL2 RNASET2 DENND3 SAP25 CCR3 IL21R LIMD2 VAV1 SSH2 IL6R TMEM127 CTSH GRN NRROS KIAA0040 FERMT3 TBC1D10C BCL3
IFI30 MPEG1 INPP5D AOAH MED25 SH2D3C PLBD1 FCGR3B IQSEC1 IL16 PROK2 CNPY3 RIPOR2 MAP3K3 MYD88 TXNIP CCR1 TEPSIN IFNGR2 ZNF865 PRKD2 ZNF710 TMC8 ACAP1 FCGR3A
